ETAA1 (Homo sapiens): relations recorded in curated interaction databases

ETAA1 interacts with ATR (BioGRID) [PMID 27723720, 30940728]; ATRIP (BioGRID) [PMID 27723720, 30940728]; B2M (IntAct) [PMID 28169297]; BLM (BioGRID) [PMID 27723720]; BRCA1 (IntAct/BioGRID) [PMID 27723720, 29656893]; BRCA2 (BioGRID) [PMID 27723720]; BRIP1 (BioGRID) [PMID 27723720]; CFAP184 (BioGRID) [PMID 33961781]; EGLN3 (BioGRID) [PMID 26972000]; FANCD2 (BioGRID) [PMID 27723720]; FANCM (BioGRID) [PMID 27723720]; H4C1 (IntAct/BioGRID) [PMID 26496610]; H4C11 (IntAct/BioGRID) [PMID 26496610]; H4C12 (IntAct/BioGRID) [PMID 26496610]; H4C13 (IntAct/BioGRID) [PMID 26496610]; H4C14 (IntAct/BioGRID) [PMID 26496610]; H4C15 (IntAct/BioGRID) [PMID 26496610]; H4C16 (IntAct/BioGRID) [PMID 26496610]; H4C2 (IntAct/BioGRID) [PMID 26496610]; H4C3 (IntAct/BioGRID) [PMID 26496610]; H4C4 (IntAct/BioGRID) [PMID 26496610]; H4C5 (IntAct/BioGRID) [PMID 26496610]; H4C6 (IntAct/BioGRID) [PMID 26496610]; H4C8 (IntAct/BioGRID) [PMID 26496610]; H4C9 (IntAct/BioGRID) [PMID 26496610].
ETAA1 interacts with HERC2 (BioGRID) [PMID 25476789]; HLTF (BioGRID) [PMID 27723720]; HSPA4 (BioGRID) [PMID 35271311]; RB1CC1 (BioGRID) [PMID 34226595]; RMI1 (BioGRID) [PMID 27723720]; RMI2 (BioGRID) [PMID 27723720]; RPA1 (BioGRID) [PMID 27601467, 27723720, 32528060]; RPA2 (BioGRID) [PMID 27601467, 27723720]; RPA3 (BioGRID) [PMID 27723720]; SUPT16H (IntAct/BioGRID) [PMID 26496610]; SYNE3 (BioGRID) [PMID 34079125]; TAF1 (BIND) [PMID 12808131]; TARS3 (IntAct/BioGRID) [PMID 26496610]; TOP3A (BioGRID) [PMID 27723720]; ZBTB48 (IntAct/BioGRID) [PMID 26496610].